# HS 839.T

Organism: Homo sapiens
Source: Harmonizome dataset Klijn et al., Nat. Biotechnol., 2015 Cell Line Gene Expression Profiles
Set type: cell line
Association: gene-cell line associations by differential expression of gene across cell lines
Measurement: gene expression by RNA-seq

High expression (1137):
RASA4 COL5A3 ABI3BP SGTB CBLB RASA4B RCN3 CLMP LTBP2 VASN RABGEF1 UGGT2 PRG4 ENPP1 SOCS5 COPZ2 SNED1 NUDT6 PLPP3 GTF2IRD1P1 LOX SYNE1 SEC24D PEAK1 DOK1
SSC5D ADCY4 MXRA8 HSPB6 SCUBE3 GEMIN2P2 CERCAM EVA1B PXDC1 COL16A1 SNX9 DNAPTP3 EFEMP2 FHIP2A DDR2 ENG SLC49A3 GPX8 PLCD1 LRP1 METRNL FBN1 LTBP1 ARSB GPR68
ZBTB47 RECK MMP19 LARP6 CRLF1 PKD2 PGM3 P3H1 SMAD7 KDELR3 TNS1 CEP170 CCDC80 APPL2 KCNC4 NFATC4 MN1 SLC39A13 CALHM2 NT5C1B PCOLCE-AS1 TBC1D19 SERTAD2 COX7A1 PRAF2
IGFBP6 SPOCK1 DYNLT4 ANPEP SCFD2 LOC100507156 LDLRAD2 PHETA2 OAF NDEL1 ASAP2 PLSCR3 SEMA7A SLFN5 RAB23 EPG5 YIPF5 FGF2 CAMTA2 ADAMTS7 CLIC4 TIMP1 PORCN FKBP9 FRMD6
MFAP2 PDIA5 LAMA2 RBPJ PCOLCE KCTD9 CSGALNACT2 TICAM2 AEBP1 NR1D1 HIC1 PODNL1 LOC100506257 IDUA CKAP4 RPS6KA2 PPIC RARG IGIP DAB2 SGMS2 NEK7 STX2 LINC00933 FCRLB
FAM114A1 HCFC2 NAGK BPGM CHIC2 NIPAL3 LIMS2 BMP1 FKBP10 GLT8D2 SERAC1 ARHGEF40 ATOSB ZNF25 SERPINE1 C1S RNH1 C1R NAV1 HERC3 CREB3L1 NPHP3 ASB1 NPAS1 RUFY2
NEK10 SLIT2 SELENOM FAM87B ADM2 SLC35E4 KAZALD1 MRC2 TNXB DUSP18 PDGFC GLT8D1 GINM1 SLC35B3 HAPSTR1 P3H3 CNTNAP1 ITPRIP MCFD2 PARVA TMEM256-PLSCR3 COL5A1 SYNE3 SLC30A4 DACT3
BST1 SKI PLK3 SERPINB8 BMERB1 RGMB LRRN4CL NPR2 FKBP14 RCN1 P4HA2 SLC20A1 SEC31A CBLN3 SYNJ2 MEGF6 SIPA1L1 ADGRA2 FKBP7 CCN2 RAB11FIP5 GLIS2 KIAA1549L NDST2 UNC5B
ANO10 MDFIC PAPPA RGMB-AS1 ZEB1 STAM2 ITGA5 ALDH1L2 IKBIP MXRA7 COL6A1 SGCB TBC1D8B MAP4K5 RHBDF1 NPR3 CAMKK1 COL6A2 ANGPTL4 MAP4K4 GPR176 STX12 MEAK7 SCN8A PSD3
ITGB5 LAMB2 SH3BP5L DDAH1 ARSA MIR22HG LAMC1 MALINC1 SNX21 CACNA1C H6PD FTSJ1 VTI1A SEPTIN11 MAP1A RFNG UACA FER AIDA PHLDB1 ZHX3 TMEM91 BIVM MIR4743 PDLIM2
PLBD2 ATP2B4 PTPN21 JCAD MIR22 EHD2 TMX3 GAL3ST4 TMEM117 BBS9 VKORC1 TMEM263 GARIN1A LOC100507053 MAFF TRIM23 LOXL3 MARVELD1 MAN2B2 WNT5B SH3BGRL3 NAALADL1 SLC12A6 RIPK1 ADAMTS4
KCTD21 SH3PXD2A AFAP1 TGFBR2 GLIPR2 WBP1L SMPD1 KCTD21-AS1 CAVIN4 PIP5K1C CCDC92 PALM FAM167A MRAS BACE1-AS ADAMTS6 TAGLN TXNDC15 NEK1 SMIM3 NRBF2 ARMH4 FAM20A SPAG8 DCHS1
CPED1 RFTN2 EMP3 KLC1 ZYG11B SH3D19 GBE1 VCAN LOXL2 DNAJB4 TMED7-TICAM2 HTR7P1 CTSK MYO9A FICD PCSK7 SLC1A1 HECW2 ACVR1 CD99 LGMN SERINC1 CALCOCO1 FBXL3 ARFGAP3
CRIPAK FZD1 PGBD3 RILPL1 MTMR9 COL12A1 RAB3GAP1 P4HA1 ZNF154 TNFRSF10D MACIR SPRED3 NGEF FERMT2 CD81 CCSER2 IL11RA SNX33 CYBRD1 DOCK5 RAB3B ERCC6 NAB2 COL1A1 NIPAL2
TPBG LMO7 EMILIN1 ITGA10 DRP2 ZNF449 ARSK NMT2 PPM1M PTGS1 ZCCHC24 TK2 NPHP3-AS1 STXBP5-AS1 PMM1 KLF4 HMOX1 ANKH KCTD10 PLEKHG5 BMPR2 FOXP1 FBXL5 TRAK1 TMEM43
B3GNT9 BACE1 MFGE8 HSPG2 ARHGAP24 BCLAF3 AP4E1 TMEM59L SH3RF1 KLHDC1 CENPT SEC23A REXO2 NBEAL1 TSPO SAMD8 C11orf24 EXT2 CYB5R3 CAPRIN2 PHACTR2 CNEP1R1 SBDSP1 PAM ARHGAP31
CCPG1 AGAP11 TTLL1 PKD1P1 GAS6 TNS2 BTBD19 SNAI1 DNAAF4-CCPG1 A4GALT PLAGL1 FHL2 RRAS RASA3 CPQ PARP3 HLCS IGFBP3 KLHL28 SLC9B2 E2F7 TENT5A C1orf54 SERPINF1 OTUD3
ANTXR2 LOC493754 CTIF SNX6 ERLEC1 NOTCH3 CILP2 NAGLU KANK2 GNPDA2 NFIX SH2D4A DNMBP-AS1 CHRNE TOM1 SPRYD3 WDFY2 ADCY7 HEG1 NUMB BBS7 NUMBL TCP11L1 LOC100652925 ZBTB8A
FBLN1 BOC DIRAS1 FBXL9P CLOCK TMTC3 RASSF8 PLIN3 TRIOBP QSOX1 SRGAP1 KIF7 UBE2Q2P1 JAZF1 ARHGAP21 SLC13A4 GGN TMEM220 HERC4 NHSL1-AS1 TEX28 RAPH1 ST6GALNAC6 AURKC GNPTG
VEPH1 SPARC NR1D2 MIER2 RHBDD1 ADAM32 BLTP1 FTO MAP1S EOGT ATP6AP2 GOLM2 IBTK POGLUT2 C17orf107 SERTAD1 FSTL1 ADD3-AS1 RUSC2 FAM43A HTRA2 TOR1B NID2 PTPN13 SMURF2
GRK4 BTBD9 DORIP1 CTHRC1 LNPK TANGO6 CD59 FMNL3 CLIP3 PICALM TGFBI ZBTB7A SLC36A1 SLC25A43 ZNF575 HGSNAT AVEN TEF LOC100506679 PDLIM5 CACNB1 RTL8C SLC9A7 SPTBN5 RRAS2
ANXA2P2 NPIPA2 DUSP14 HIVEP2 ABL1 MICAL2 KIAA1614 LOC100289580 PLPPR2 MMRN2 SNX29 GOLIM4 MINDY3 SERPINE2 RAP1B NR3C1 SPAG7 CRK DNAAF9 B4GALT2 ASAP3 JOSD2 UBXN6 C8orf58 NT5E
TGFB1I1 LURAP1L SNAPC2 ATL3 GLG1 DENND10P1 TBCEL EXT1 TMEM131 INAFM1 DDHD1 CTSL S1PR2 SAXO2 EFL1 CA5B P3H4 DOCK7 LRRFIP2 IGFBP4 RDH5 BLTP3B AAK1 PKD1 UAP1
UBE2Q2 NAV3 DIXDC1 MSX1 NRP1 TRIM8 OSBPL6 NBPF10 LMBR1L MFAP4 SMTN SSPN GARRE1 TPM2 PDE4C BIVM-ERCC5 NREP PTPRB NIBAN2 CBARP ADAMTSL4 DNAJC13 CCDC71L EMP1 PCDHGA4
CTSO DCUN1D3 TSPYL2 PLXNA3 PLAUR MOSPD2 MICA MIR324 GPSM1 STARD4-AS1 DOCK1 PCDHGA12 FHL1 OSTC ARF4 METTL22 PCDHGC5 GOLT1B GPAM TRPM4 RSU1 ARHGEF17 MYL5 COXFA4L2 TMEM50A
SH3GLB1 TULP3 CTBS ACTR10 CIMIP7 MAP3K3 TLN1 SLC31A2 KLF7 VPS37A PCDHGB4 APBA1 RASA1 COL5A2 MYDGF ARHGAP10 CTSB PCDHGA3 ITPRIPL2 PCDHGA5 KLF2 SLC31A1 GFPT2 PCDHGA2 CDC42EP2
PINK1 ZNF846 PCDHGA10 NOTCH2 MAP3K6 PCDHGB3 CALD1 ANKRD53 KLHL21 SLC38A7 PCDHGA6 PCDHGA8 FHIP2B ARL1 AP3S1 TSPAN5 ANK2 PGRMC2 TIAM2 PCDHGC4 CEMIP DIP2C NEXN-AS1 NBPF15 CERS5
MIR4800 PCDHGB6 PCDHGA1 AZI2 PCDHGA11 INE2 PCDHGB7 ITGB1 PCDHGB2 SERPINH1 PCDHGA7 PDE4DIP PCDHGB5 FEZ1 USP35 UBL3 SASH1 KLF12 PCDHGA9 SLC30A7 BBS12 ANKLE2 PPP1R12A RTN4 SIL1
PCDHGB1 TBC1D9 ECM1 ZBED6 KCTD11 ARL10 KIRREL3 MFSD1 PTCHD3P1 SMIM29 TRAPPC12 SAP30L-AS1 LMF2 PRSS12 JDP2 SDCCAG8 CPEB2 KLHL9 GNPNAT1 ITGAV GNRH1 NPHP3-ACAD11 OLFM2 TRNP1 MBNL1-AS1
IFFO1 CCNDBP1 KATNAL1 TSPAN4 GOLGA5 FAS SAMTOR FKBP11 TPRG1L NUCB1 MYADM MEIS3 FOXJ2 DENND2C MXD4 AK1 IFT20 THSD1 MPP3 ATOH8 SCARA3 GALNT10 C3orf18 SETD7 FAM89B
TMEM167B LACC1 POFUT4 PITRM1-AS1 CATSPERE MIR635 MIR2277 B3GLCT DPYD TMCO4 SAMD9L CRAT PYROXD1 CSGALNACT1 BMP6 PRKCA UST ZCWPW2 LRP10 THBS4 STXBP5 TECPR2 GARS1 SORBS3 PRRC1
UTRN ATP8B2 DOCK10 SLC6A9 TSLIG3A DNAJC10 RABAC1 STC2 SPPL2A INSRR LINC01465 MYO9B MORF4L1 SLC9D1 MOB1B CAMK2D CDCP2 THBS2 MANBA UFM1 DYRK3 UTP25 MIR5047 RRAGC DPH3
POU6F1 DCTD GNB4 ARL2BP C6orf89 ACE IL17RC NPIPA3 TPST2 TMEM115 RBMS1 SANBR NOMO2 OSBPL8 RNF146 CNPY4 CITED2 STIMATE-MUSTN1 CHPF MYO1B CDC42EP3 ARHGAP1 PCYOX1 STEAP3 PIGK
SPON1 STRIP1 DENND5A B4GALT4 MOK CREB3L2 HOOK3 ATL1 FAM171B CDK2AP1 PPP3CB MMAA GANC FZD4 RECQL BDNF-AS SYNC UGDH HIVEP1 SIK3 BET1L SMAD6 CSRNP2 EHBP1L1 CARS1
NBPF1 KIAA0513 C1GALT1 FAM151B ANXA5 ILK TTC28 PLAT PLA2G15 KIF26B CSNK1G3 ANKRD11 KCTD12 TWF2 CBR3 NBPF8 A1BG-AS1 ZFAND3 NDST1 ZFYVE9 RHOC KLF6 SLC12A4 ZNF175 ZBTB4
F2R SBDS KIAA0825 ARMCX3 LTBP3 PBLD TUBB6 KITLG YPEL5 MIR4775 SERPINB6 HEATR5A TSC22D1-AS1 CAMK1 FAM229B MAP4 NEXN HIF1A-AS2 LOXL4 SEPTIN10 DNAJB9 BTN2A3P NTN4 PIP4P2 RRBP1
SH3GL1 SHOC2 FAM219B TTC3P1 GNAT2 WDR45 WHAMMP3 SPHK1 LOC100287837 SNTB2 HPX CLIP2 CYTOR FADS3 CRABP2 SESN2 LOC100652768 ACTA2 LTC4S AFF4 SEC14L2 TBC1D2 RASSF1 DVL1 C5orf24
MAGI2 HAPLN3 KCNK6 CREB3 SAMD14 OPTN EPS8 CRIP2 RIN1 ARHGEF10 WDR37 LPCAT4 DLGAP4 PTPRG DNMBP DSE MICAL1 FLYWCH1 RNF185 PPP3CC ARB2A STING1 MPG ZDHHC1 UPK3BL1
RNF11 TGFB1 TMEM267 TWSG1 ELL2 LOC654342 RAB3IL1 COQ10B KIFAP3 PRX SLC25A16 ADAMTSL5 NBAS LZTR1 BCL6B AP3B1 MGAT2 TRPV2 CD68 PLXNA2 GNG12 HMGN2P46 MAPK11 TNFSF4 AKAP19
ERMAP PPP2R3A EMILIN2 WIPI1 ERC1 SMAD5-AS1 SKIL EPN2 ZNF621 SLC2A13 ROCK1 TOR1A IGFBP7 PCDHGC3 RTCA MIR3618 DUSP1 TBC1D2B STOML1 KCTD18 ZFTA EIF4G3 POFUT2 PAFAH1B1 AKAP11
RFTN1 SCARF2 FLNC MIR671 JAK1 MTHFD1L TCTN1 TNFRSF25 TRIM3 PRICKLE1 ARL4D WDR47 APLF TMF1 TBC1D23 RGL1 MDGA1 MAN1B1 EXTL2 FBXO31 LOC439994 DDX60L A1BG PDLIM7 NIPSNAP3A
PPP1R27 GLRX HEXA-AS1 SP100 SRA1 PLEKHH2 TAF13 IRAG1 SNORA60 SNX25 NLRP1 ELK3 SLC9A1 LDHAL6A SPIRE1 FGFRL1 RPLP0P2 MAMSTR MIRLET7BHG ERCC5 RNASE4 VPS13B DRAP1 YIPF3 SMIM14
PROCR B4GALT1 XYLT2 ALCAM CSPG4 GALNS KIF9-AS1 FBXL17 TNC POLR2J2 PURA MIR4469 AGA PRDM1 SGPP1 DPY19L3 MMP14 TP53I3 SEC63 SLC23A3 SAR1A CD109 SBF2 RGS3 PEA15
RRAGA ACOX2 PLEKHM3 CLTCL1 ZNF441 PODXL PAPSS2 NUCB2 CIRBP-AS1 PLEKHF1 SELENOS TESK1 TRPM7 ZNF578 SEL1L BDNF RNF24 TTC39B POLR2J3 C1orf122 USO1 STK17A GBP3 ZFP69B KANSL1-AS1
MOB3A ZNF605 THBS3 WASHC3 MAP1LC3B KLHL27 SH3PXD2B APBB1 ITGA1 CD72 IFI27L2 WDR44 DNAJC25-GNG10 NRBP2 CD151 CALU TMEM45A GSTO1 PDIA3P1 ZC2HC1A PLOD1 DZIP1L ZFYVE28 KCTD17 ZMIZ1
BNIP3L PEAR1 MACF1 HYCC1 CDC16 MIR4667 SPATA1 KLHL20 HEBP1 GABBR1 SEC16B PTPN14

Low expression (463):
RPS6KA1, CYRIB, SYNGR2, GUSBP15, GEMIN8P4, TIGD3, PHOSPHO2-KLHL23, PARD6B, LRRC8B, ATP23, SHMT1, KLHL23, RHPN1, AHCY, STRBP, SLC68A1, TMEM106C, MIR600HG, PPARGC1B, CKS2, ARL6IP1, TAF4, LBR, TECR, MARCHF9,
SAPCD2, C10orf95, ITGA2B, CCNB1, CSPG5, DEPDC1B, SINHCAF, CDK18, C10orf95-AS1, STOX1, THOC6, TROAP, NEK2, PARP1, NUSAP1, GKAP1, TPD52, AKAP1, NHERF1, PGAM5, CDKN3, HNRNPA2B1, HSPD1, SCARB1, BUB1,
ENSA, HNRNPU, LMNB1, AURKA, FAHD2B, SLC37A4, SFPQ, HSPE1, SORBS1, TOP1, PLK1, HSP90AB1, ECE2, HNRNPC, OTX1, ISCA2, CHD7, LOC100130987, ANP32A, GARNL3, MAP3K9, LOC100335030, HIGD1B, CENPA, KIF20A,
PAK6, RNF44, PRR19, FAM241B, SLC25A5, RBM14, BRIX1, RDM1, SPAG5, PAFAH1B3, CCNB2, COIL, RNFT2, SLC60A1, MYBL2, RUMY1, ANGEL1, HDAC1, TMEM151B, PLAGL2, MRPS7, NUCLEOLIN, HDGF, BIRC5, LRRIQ3,
HNRNPCL1, STIP1, NOP58, NDUFB4, PIK3C2B, MRPL9, SNRPA, TUBD1, NASP, RHOV, BCL2L11, MAK, CSTF1, PIM3, TPX2, LOC389765, KIF13B, RCC1, RFC5, CKS1B, SEMA4D, SGO1, PTGES3, ILF2, CENPM,
ICMT-DT, POU2F1, PTTG1, WEE1, TOP1P1, REPIN1, TPPP, GDPD1, KPNA2, TFAM, PSMD4, MGAT4A, KIF22, KIF2C, FZD3, DCXR, CBX2, PAICS, TARDBP, CDCA8, CNNM3, PSMA2, POLD2, TRIM14, DHRS13,
BUB1B, CDC20, HSDL2-AS1, NCAPH, TMPO, SLC25A5-AS1, PPM1L, TERT, LSM5, NCAPD2, GGA2, STAMBP, SF3B2, OIP5, FKBP4, MTMR4, CELF3, CDCA7, TBC1D31, RBM12, CLN6, HNRNPM, EIF4A3, SLC25A10, UBE2T,
FZD5, PPM1G, ZNF33B, RFX5, TARS2, DDX39A, LRRC1, KIF4A, PPIH, ZBTB32, STEEP1, HSPE1-MOB4, MCM7, CCT3, LINC02901, PDCD2L, CCT6A, PTMA, DICER1-AS1, ESPL1, PDCL3P4, COQ8A, SNRNP200, KIAA1958, VPS72,
CGN, TTF2, RBMX, EXOSC5, GMNN, SRSF3, HMGB3, TIPE1, SACK1D, PRIM1, HNRNPR, CDK1, FDPS, SRSF7, DLGAP5, ABCA7, ARAP2, UPF3B, DHCR7, LOC649330, CHRNA3, MCIDAS, BANP, PLS1, EFNA1,
ERG28, MRPS30, SLC5A6, RBM12B, PRUNE1, TRAP1, RBM38, L2HGDH, TMEM38A, RAD9A, UNG, EPB41, SSRP1, HNRNPL, NONO, CHRNA5, MRPS23, TMC6, USP43, XRCC6, TSEN54, MPLKIP, GOT2, DKC1, SLC19A1,
MAD2L1, RAB3IP, CCNF, LLGL2, SNORD18A, CDK5RAP1, KIFC1, CEP72, HJURP, HSD17B7, LOC729088, PRXL2A, DARS2, EZH2, MRPS9, MRPL49, KCNQ4, RFWD3, HNRNPK, POLR2H, MTF2, MAP2K6, DNMT3B, CDCA3, MATR3,
SAFB, SLCO4A1-AS1, LSM4, POLR3K, MIF4GD, ARRB2, RPA3, RAB11FIP1, PRPF19, E2F2, GCA, LEAP2, E2F8, GAPDH, PRC1, PPT1, STMN1, LOC100129518, DHDH, MCM2, CENPF, MRPL11, DGKD, WFIKKN1, CENPW,
DPH2, MCM3, DBF4B, PIM2, PIP4K2C, FANCD2, SLC67A2, ATL2, SLC2A8, MRPL21, CEP70, PATZ1, ANP32CP, LOC100507424, NT5DC1, NDUFB9, FHIT, NOLC1, MVK, PNKD, RUVBL1, WDR74, U2AF1, CCT8, LOC401010,
SET, NUF2, POLR1B, DNA2, NOS1AP, LOC100291105, CPSF6, DBF4, TMEM97, MIX23, GTF3C2, MTFP1, PSMB3, TOP2A, NEMP1, RUNDC3A, NUP210, UTP18, CDC7, GCNT2, CIAO2A, ACVR2B, BRI3BP, PRPF38A, TUFM,
EIF2B5, ISOC1, YTHDC1, EFTUD2, RECQL5, POLB, RALGAPA2, SGK2, ACP6, APOC1, TGIF2, SNRPF, ANKEF1, MRPS17, RUVBL2, SPC25, ACAT2, SNRPC, PELP1, TAF8, MCCC2, SNRPA1, LOC100506473, XPO1, FOXM1,
NR6A1, BCL9, CDK4, DDX18, CTSV, SNRPD3, H2AZ2, CDCA5, GINS1, NELFCD, GRK6, NRARP, DANCR, FBL, TOMM40, METTL13, PA2G4, KDM3B, PSMD3, ATAD2, EXOC6, SNRPD1, COX7C, CCNB3, TIMELESS,
SUV39H1, HNRNPH1, PHACTR4, CSTF2, HSD11B2, HNRNPA3, PQBP1, MRPS24, LOC100289361, INPP5J, CDC6, OCLN, TMEM177, CHRNB2, HMMR, WBP11, SRSF2, SRSF1, CATSPERZ, H2AZ1, TDRKH, UBE2C, ORC1, RACGAP1, TCOF1,
EHMT2, NUDT14, SRCIN1, H3-3A, CELSR2, THEM6, ZNF124, PRPF6, NDC1, MANEAL, FAM217B, FIRRM, PHB1, CKMT2, APH1A, RFC2, SOWAHD, CLUHP3, H2BC18, HNRNPD, AURKB, ERN2, HMGB2, MIR4639, IQUB,
TACC3, TRIM9, SORD, PCNA, RIMS3, DDX11-AS1, SCD, USP54, PRC1-AS1, FHIP1A, TESMIN, SLC25A39, ATG4D
